Set: negative regulation of peptidase activity (GO:0010466)
Species: Danio rerio
Database: FishEnrichr library GO Biological Process 2018
Set type: genes annotated to a Gene Ontology biological process

Genes (37):
serpinb1l3, serpine1, serpinc1, serpinh1a, serpina10a, timp2b, timp2a, si:ch211-262h13, zgc:174259, serpinh2, serpind1, serpina7, serping1, si:ch211-284e20, serpine3, serpinf2a, serpinf1, serpine2, serpini1, zgc:173729, ahsgb, reck, serpinb1l2, serpinb1l4, serpina1,
serpinf2b, serpinh1b, si:ch1073-416d2, serpinb1, kng1, serpinb1l1, fetub, si:ch211-186e20, agt, ahsga, timp4, serpina1l
